Organism: Mus musculus
Source: Gene Ontology annotations
Aspect: biological process
Evidence codes: IDA direct assay; ISO sequence orthology

Genes annotated directly (1):
- Cmas (cytidine monophospho-N-acetylneuraminic acid synthetase): involved in, IDA PMID:11479279; ISO

GO term: CMP-keto-3-deoxy-D-manno-octulosonic acid biosynthetic process
The chemical reactions and pathways resulting in the formation of CMP-keto-3-deoxy-D-manno-octulosonic acid, a substance composed of the acidic sugar 3-deoxy-D-manno-octulosonic acid in glycosidic linkage with cytidine monophosphate.
Identifier: GO:0033468
Synonyms: CMP-KDO biosynthesis; CMP-KDO biosynthetic process; CMP-keto-3-deoxy-D-manno-octulosonic acid anabolism; CMP-keto-3-deoxy-D-manno-octulosonic acid biosynthesis; CMP-keto-3-deoxy-D-manno-octulosonic acid formation; CMP-keto-3-deoxy-D-manno-octulosonic acid synthesis
Parent terms: is a nucleotide-sugar biosynthetic process
